Organism: Homo sapiens
Source: singleCellBase
Tissue: Spleen

Markers, PMID 29808007 (5):
- BLNK (B cell linker)
- CD19 (CD19 molecule)
- CD79A (CD79a molecule)
- CD79B (CD79b molecule)
- MS4A1 (membrane spanning 4-domains A1)

Markers, PMID 30104629 (2):
- PRDM1 (PR/SET domain 1)
- SDC1 (syndecan 1)

Markers, PMID 30104629 (3):
- MS4A1 (membrane spanning 4-domains A1)
- PAX5 (paired box 5)
- HLA-DRA (major histocompatibility complex, class II, DR alpha)

Markers, PMID 30104629 (6):
POLH, AICDA, BCL6, GNA13, IL4R, P2RY8

Markers, PMID 30104629 (2):
- JAM3 (junctional adhesion molecule 3)
- NOTCH2 (notch receptor 2)

Markers, PMID 31892341 (3):
- MS4A1 (membrane spanning 4-domains A1)
- CD79A (CD79a molecule)
- CD19 (CD19 molecule)

Markers, PMID 31892341 (5):
IGHD, IL4R, FCER2, YBX3, TCL1A

Markers, PMID 31892341 (2):
CD27 TNFRSF13B

Markers, PMID 31892341 (1):
AICDA

Markers, PMID 32406872 (2):
- CD19 (CD19 molecule)
- CD79A (CD79a molecule)

Cell type: B cells, Spleen
Subtypes: Antibody-producing B cells; Follicular B cells; Gc B cells; Memory B cells; Mantle B cells; Somatic hypermutation B cells
Papers: Monocyte-derived IL-1 and IL-6 are differentially required for cytokine-release syndrome and neurotoxicity due to CAR T cells | Human germinal center transcriptional programs are de-synchronized in B cell lymphoma | scRNA-seq assessment of the Human lung, spleen, and esophagus tissue stability after cold preservation | Identification of pathogenic TRAIL-expressing innate immune cells during HIV-1 infection in Humanized Mouse by scRNA-Seq
